FOXD1 (Homo sapiens): relations recorded in MSigDB transcription factor motif sets

FOXD1 controls expression of ABI3BP; ADAMTS13; ADRB1; ALDH1A2; AMER1; AP1G2; ATXN7L2; BCLAF3; BPIFA1; BRAF; BTBD3; BTBD8; C7orf33; CADM1; CALD1; CALHM5; CAMK1D; CD109; CDKN1A; CITED2; CLDN18; CLIP2; COLEC12; CRCT1; CTCF.
FOXD1 controls expression of DGKI; DUSP1; EMP1; ERG; ETHE1; EVX1; EYA1; FAM53B; FERD3L; FGF9; FOXB1; FOXD3; FOXP2; FRY; GABRR1; GFRA1; GOLPH3L; HEPH; HMCN1; HNF1A; HOXA11; HOXC4; HOXC6; HOXD9; HR.
FOXD1 controls expression of HS3ST4; HSPG2; IBSP; ID2; IER5; IGF1; IKZF2; INHBA; KBTBD2; KCNJ13; KCNQ5; KLF12; KLHL41; LEF1; LINC01101; LMO3; LMO4; LOX; MBNL2; MCC; MSC; MYH2; MYL6B; NAALADL2; NCDN.
FOXD1 controls expression of NDP; NEDD4; NNAT; NR4A1; NUDT18; OSR2; OTOP3; OTX1; PDCD1LG2; PDE7A; PDZRN4; PELI2; PER2; PHEX; PHLPP1; PHTF2; PITX2; PLS3; PNRC1; POU3F3; PPP2R3A; PRDM1; PRPS1L1; PTAFR; PTCHD1.
FOXD1 controls expression of PTGR3; PTH1R; PUM2; PURA; RARG; RBM39; RIPOR1; ROR1; RUNX1T1; SCML1; SEMA5B; SH3RF1; SHOX2; SIN3A; SKIDA1; SLC24A2; SLC31A1; SLC34A3; SNX13; SPRY4; SYT10; TAF5L; TAFA1; TBX4; TCEANC2.
FOXD1 controls expression of TCF7L2; TECTA; TENM1; TET2; TGFB3; TLE3; TLX1; TMCC1; TMEM147; TMEM59; TMOD3; TNMD; TRPS1; TSPAN8; UBE2H; UBXN10; ULK1; USP34; UTP25; VIT; ZBTB37; ZC3H6; ZFX; ZNF385B.